# MEF2A (myocyte enhancer factor 2A)

Organism: Homo sapiens
Source: ChEA3 tissue library, muscle
Content: genes co-expressed with the factor in samples of this tissue

Co-expressed genes (299):
DENND5B, FHOD3, TMEM245, GAB1, RBM20, PPP1R14C, ABLIM1, PPP1R13B, POPDC1, PROX1, PLN, RAB3IP, FILIP1, RYR2, SMYD1, GPRIN3, CACNB2, MTUS2, PDLIM5, PKP2, HSPB7, SNAP91, RP11-415I12.2, NUDT4, SORBS2,
MYOCD, SPHKAP, KIF21A, MARK1, NEBL, BMP5, ST6GAL1, ERBB4, MYLK3, MYZAP, MOAP1, LAPTM4B, ATP11A, TBX20, PLEKHA7, MPDZ, TRIM24, GCNT2, STRN, HCN4, TLCD4, CADPS, CUX2, NREP, POPDC2,
CXXC4, MARCHF11, UBXN2B, MYL4, LGR4, CORIN, TECRL, PRICKLE1, TNNT2, PLCXD3, CACNA1C, DNAJC5G, WNK1, PIP5K1B, MYBPC3, TNNI3K, CTNND2, SLC8A1, ICA1, KCNJ5, MATCAP2, ENTREP1, CHN2, BMP7, CYFIP2,
ATP5F1B, SLC30A3, HACD1, SLC27A6, S1PR1, FITM2, KIF26B, PLAGL2, SYT9, EPM2AIP1, DNAJC6, CTNNA3, ALPK2, PLXNA4, ERC2, NLK, PALM2AKAP2, IDH3A, EXOC6B, SIPA1L2, MYOZ2, CAMK2D, GJA3, CCDC141, TAB2,
BRINP3, DYNC1LI1, STRIP2, DPY19L2P1, USP28, LRRC10, FGF12, CNOT11, FAM78A, HRH2, ATAD1, XPR1, DPY19L2, PTPN21, MKRN1, RP11-799D4.1, BTRC, QKI, ST3GAL6, USP46, PPP2R5A, ARHGEF9, G3BP2, SLC16A12, ISOC1,
PIAS1, CXADR, FGD6, RUNX1T1, MAN1A2P1, EDDM3A, TBX5, GPR22, BCAM, MAGI1, PCDH20, TMEM163, DPP3P2, MPPED2, RNF150, RBPMS2, KCNH2, RIMKLA, TMOD1, OSBP2, KCNA4, ASAH1, MAPK4, MAN1C1, FXYD6,
GATA4, CACNA2D2, UNC45B, GCOM1, RALGPS1, CELSR1, TPM1, ESRRG, KIFAP3, RCAN2, PPP1R12B, ERBB2, VN1R108P, EPHA4, GSK3B, CPVL, ZNF704, ATP2A2, ITSN2, UBE2H, OGDHL, MITF, DAB1, SAMTOR, MDH1,
LDB3, SLC5A1, SEPTIN5, ABAT, B4GALNT3, MYRFL, NAV1, FRAS1, RP11-667M19.9, CACHD1, ATP1B2, MTND1P21, SYNPO2L, MMP15, TJP1, STRBP, KCNN2, DPF3, LNX2, SEC61A2, RP11-541H12.1, ANKMY2, ZMAT4, HOMER1, EDDM3DP,
NDRG4, ZNF827, FBN2, RP11-849F2.7, OXCT1, CCDC160, KCNQ1, KCNH7, CHMP4C, GLP1R, FIGN, ZNF664, FRMD3, RAPGEF2, TBX10, ARHGAP42, EPB41L3, COL9A1, GCNT2P1, ZNF608, SYNPR, FAM222A, CASZ1, MICAL3, GNG7,
ZNRF3, CRIP2, YPEL2, FHL2, MYL7, STK39, ZC4H2, KLHL3, RP11-549A6.1, EMP2, CCDC85C, SPSB4, TNNI3, EDDM3B, KLHDC8B, C5orf22, MAPRE2, CIMAP3, EGFEM1P, KDM6A, EIF4EBP2, WASL, JUP, UGP2, KDM3B,
FASTKD1, PBX1, GGA2, FPGT-TNNI3K, MACROH2A1, RPS29P2, SH3GL3, RNF207, ATP1A1, KIAA0232, LRATD2, STOX2, PIK3R3, CDH2, KIAA1958, PRDM11, TMEM200C, ATP1B1, ITGB1BP2, DSP, RP11-73M18.11, GUCY1A2, KCNC3, SEMA6D, ADGRL3,
FRMD5, HDIP1, RBM24, GRIP1, RNF38, EFNB3, HAND2, NAALAD2, SYNDIG1, ADCY5, OBSL1, FRMD4B, DAAM1, ATE1, MAGEF1, ATP5F1A, RBFOX2, MYOM1, SYDE2, VWDE, PDLIM1P4, FAAH2, EZR, RPSAP33
